Organism: Rattus norvegicus
Source: miEAA, Cellular miRNAome Highly expressed mature

microRNAs (11):
rno-let-7c-5p rno-let-7f-5p rno-miR-100-5p rno-miR-10a-5p rno-miR-125b-5p rno-miR-127-3p rno-miR-21-5p rno-miR-22-3p rno-miR-222-3p rno-miR-30a-5p rno-miR-92a-3p

microRNA set: Highly expressed in Smooth muscle cell lung
